Organism: Mus musculus
Source: singleCellBase
Tissue: Eye

Markers, PMID 33106668 (1):
- Mrc

Cell type: Neutrophils, Eye
Subtypes: Alternative activated neutrophils
Papers: A new neutrophil subset promotes CNS neuron survival and axon regeneration
